GATA3 (GATA binding protein 3) (part 1 of 9)
Homo sapiens, GTRD 20.06

Method: at least one ChIP-seq meta-cluster of the factor in the promoter, -1000 to +100 bp from the transcription start site

Bound genes (23118):
CRYGS, HPS4, CCDC68, RNU6-859P, ZNF177, EBF4, TMEM62, C12orf42-AS1, HS3ST3A1, RAB3C, ENSG00000269667, OCIAD1, LOC101927822, ENSG00000258998, FUS, CNPY3, AC138207.4, RPS25, ZNF440, FZD4-DT, AC106870.1, ENSG00000240708, SIX5, DDX11L2, TOMM7,
FKBP2, AC012676.3, VWA5A, ENSG00000273084, ERCC6L2, OVCA2, AL392046.1, AL031665.2, BCL2, RAB29, NUCKS1, SLC16A6, MAD1L1, ORC6, ABCA9-AS1, RANBP3, NFKB2, ENSG00000260285, ZNF701, VASH2, ENSG00000257169, ZNG1E, AC130650.2, MMP19, UPF1,
DIRC3, ABHD17B, ENSG00000267001, ACSL3, ENSG00000255443, SLC25A12, SEC61G, C1orf162, ENSG00000225422, RPPH1-2P, FBXO38, KEAP1, BNIP3P39, ENSG00000277486, IPO7, AC100872.2, CEACAMP10, ENSG00000235010, ENSG00000249290, AKAP10, KDM7A, STRIP2, ENSG00000249085, ENSG00000234562, ROMO1,
RNF112, ENSG00000260093, AC104695.4, CEP250, FAM167A, ENSG00000277460, HADH, H3P1, PCDH9, ATP2B1-AS1, H1-9P, ICA1, EIF2AK3-DT, RAG1, CLDN5, ENSG00000256083, AL139161.1, ENSG00000254851, TMEM35B, KDELR2, AC005921.2, ASPNAT, PRDM9, ENSG00000269130, AC010319.5,
COQ7-DT, PATJ, SESTD1, TRPC2, AC010327.5, MSC, NES, LOC124900246, CPA3, ENSG00000249755, COG4, H2BC10, PWWP3A, AC090505.2, ZNF790, LOC100287148, CYB561D2, RNF149, MUC12, ENSG00000260000, AC111182.1, TMEM127, PPTC7, ENSG00000063587, ENSG00000275942,
ZKSCAN3, HSD17B7, CIP2A, RNU6-744P, LINC01767, TOR2A, ENSG00000225832, PSMD13, RHOBTB1, LINC00933, SLC35E3, E2F3, PVT1, ZNF892, ENSG00000272894, NUDT18, LMO2, ENSG00000241993, ENSG00000212978, ZNF574, PTRH2, LOC124906013, FAM221B, UBQLN2, ENSG00000225979,
DLK1, AC092159.3, TSPAN3, RAB40C, PKN2-AS1, DLX4, PPIE, DPH5-DT, SYTL2, CDC16, TRBJ1-2, AC121338.1, ENSG00000267146, TADA1, GPI, BRPF1, DPF3, ZNF528, MIR600HG, COMMD3, ULBP2, ENSG00000226604, AP003128.1, LINC02547, ENSG00000249773,
PXT1, RN7SL284P, PPP1R3D, RLIMP1, DMRTA2, RNU6-849P, SERPINB7, ENSG00000250636, ANXA5, DUX4L18, ENSG00000146521, ZDHHC20, RAI1, AVEN, AC068888.2, GNRHR2, TSPAN1, AC007491.1, MIR4322, FAM163A, FAM50B, TOMM5, SLC39A13-AS1, RGS2, FGD6,
IZUMO4, MFN2, RHBDD1, MALAT1, LINC00052, ZBTB8B, LINC01950, ENSG00000267452, SMTNL2, CCDC39-AS1, RN7SL577P, NAV2, AP001160.2, SEPTIN4-AS1, ANKRD54, ENSG00000277129, ENSG00000235549, TCEA1, MANBA, ATE1, CCN1, AL353681.1, MAOA, ENSG00000215146, SRPK1,
ENSG00000278958, AP000936.1, SNORD1C, NFYC, CIC, DNPEP-AS1, PSMD6-AS2, DKK4, AC243960.3, GNA15, ENSG00000151611, TAGLN, CLDN4, ZFP28, AL391069.3, UBE2O, RAMACL, LINC01762, LINC02860, MYOM2, FBXO7, AL358790.1, DGCR2, HERPUD2-AS1, PIK3R2,
AL353651.1, PPP1R3B, MITD1, GEMIN5, RNU6-433P, LCN8, ENSG00000199730, ANO6, ANKRD13C, SEC24D, ENSG00000237118, CREB3L2, ENSG00000203362, STMN3, TRPS1, AL121987.1, RRP15, PSMD3, ENSG00000279394, IDO1, CCT3, RNU6-1262P, RNVU1-21, CACNA1H, AC010729.2,
CA5BP1, KRTAP13-1, ENSG00000224043, IFT140, GMNC, DENND2D, AREG, ENSG00000253893, MAP3K7CL, AC069234.5, ENSG00000224607, ENSG00000231294, ENSG00000244193, SPARC, TMSB10, DHCR24, AC013394.1, AC114488.3, AC079313.2, TULP3, PPARA, MTMR8, TMEM51-AS1, CENPL, UBE2R2-AS1,
RPS23, ZFAND3-DT, LINC01812, DZIP3, PITPNB, NECAB2, RPS6, ANKS1A, GZMB, ENSG00000225192, TOR3A, RNU7-65P, IDNK, LOC124904686, TPI1, CFAP91, FKBP8, ANTXR1, ENSG00000277782, LINC03064, KLF15, MAGED1, BCS1L, CCDC138, ZNF408,
ENSG00000258404, ECI2, ANAPC15, ATG5, ENSG00000281446, PKIA, C19orf33, SERPINF1, ADGRF4, CISTR, VDAC1, ENSG00000280221, CLDN10, RPS27P26, SLC52A2, RPRM, MRPL50, BCL2L13, HES4, NCOA5LP, FITM2, PLA2G12B, ZNF367, OOEP-AS1, ADGRG1,
FAM216A, H4C4, MGAT4B, HSD17B2, AC027031.2, VPS53, ZNF747-DT, LINC02623, TANGO2, SMARCC2, OBI1-AS1, AC084116.1, ENSG00000228291, GOLPH3L, IFIT2, LINC01781, PIAS3, TECRL, AARD, ENSG00000216378, HJV, ZNF277-AS1, ENSG00000279656, FUT1, CDH5,
AC022201.2, CCDC87, CDKN2B, AL354707.1, LOC105372321, CYP2S1, CRISPLD2, SEPHS1P6, ENSG00000262560, ENSG00000275386, TMEM9, FAUP4, SFTPB, NR4A2, C5orf34, ZNF695, POLR2M, LOC107985380, NXPE2, ENSG00000229282, MOSPD2, LINC02090, HEATR1, AC137590.2, TRAK2,
OR8G3, ENSG00000249332, TOP2A, SUMO1, ATPSCKMT, ENSG00000283467, MED21, CCDC66, STK3, ZNF410, BAAT, ENSG00000259132, RPL37P11, LYPD5, LINC02831, ENSG00000259375, LINC01460, RWDD4, TCF7, ENSG00000258793, ENSG00000250362, ENSG00000228065, GGNBP2, PTK2B, ARHGEF6,
LSG1, ARV1, GEN1, PRELID2, TMBIM4, LOC105373496, ENSG00000252296, CHERP, ENSG00000251304, AC087289.1, SIRT7, ENSG00000213561, MSANTD2-AS1, RPL23AP40, MED29, IL6ST-DT, LRRC28, HEPHL1, FBXO21, MARS1, RNU4-74P, LNX1, SMOX, MIR3657, KIF11,
ZPLD1, AC130371.1, SETBP1, RPL39, FCRL3-AS1, ENSG00000243495, LINC02658, RNU6-774P, COMMD6, RNF141, NEBL, USP1, C4orf33, CACNB4, AL121768.1, COQ8B, ZNF136, LINC00562, SPAST, LEPR, TEFM, TMEM265, CSRP1-AS1, LINC01010, ETNPPL,
ABHD16A, RN7SL434P, ENSG00000238178, PPP1R7, PTBP1, SUPT6H, MFAP4, HNF4A-AS1, INTS8, TRIR, TXN2, AC091962.1, BASP1, AKT3, SOAT1, ENSG00000144785, ZNF30, CLIC1, MRPL9, PDZD4, LDHD, PLXND1, ENSG00000280194, ENTPD3-AS1, JDP2,
TRAV12-2, ENSG00000267395, ENSG00000260650, AC090617.1, TRBJ2-3, FDPS, DENND2B, SOD3, C4orf36, LINC02756, CCDC92B, LINC00348, NXNL2, ZNF567, H2BC6, GSTM4, ENSG00000249849, TFPT, FBXO39, AC007823.1, ENSG00000280310, FAM110A, ENSG00000260678, ENSG00000233885, MESP2,
ENSG00000223866, ZFYVE19, AC107294.1, AC092120.1, AC078795.1, RNU6-999P, EOMES, CXCR4, MTHFD1L, TMEM39A, LIMK2, CAMK4, AP1B1, AC023043.4, ENSG00000259784, TMEM123, FBXO31, LINC02453, MRPS9-AS1, WRAP73, ERCC3, HNMT, MXRA8, ENSG00000258623, OAT,
TK2, LOC105374171, ENSG00000268230, ENSG00000223935, DCAF11, CTDSP2, NOL4, GIT1, SLC25A26, H2AC21, DHRS7, ENSG00000262097, ELN, ZNF48, CFAP300, HMGB1P44, AC009133.4, DDX47, RRN3P1, H1-3, TRAF4, SUGT1P1, GSR, ENSG00000280041, ALDH18A1,
CTSV, ENSG00000162840, ECHDC2, WDR87, B3GALNT1, DNAAF19, SIVA1, SLFN13, PARP10, BBLN, AC005324.5, EIF2AK2, STX7, NDUFS8, RPS24P17, ELFN1-AS1, AFF4, LINC02954, GALNT6, UBFD1, ENSG00000280138, DNPEP, H4C16, ADRB2, NNT,
AL357140.2, STIP1, ODAD2, NCF4-AS1, RSAD2, FABP5P3, TRAV17, ENSG00000277577, SPINK4, ENSG00000279201, N4BP2L1, AC233992.1, ENSG00000239944, LOC101927845, AL157413.1, THRB, ENSG00000227034, ERCC1, TTI1, AC010834.1, PHF10, THAP1, ENSG00000269026, CDC42EP1, AC006974.2,
PSMD7-DT, SNORA7A, NEK9, CLDN25, PPFIA3, KCTD16, ZNF473-AS1, VEGFA, TTC23L-AS1, DPY19L2P2, EPGN, ENSG00000248503, TBC1D17, ARHGEF26-AS1, AL627171.1, TEN1-CDK3, ENSG00000239500, SGSM2, AL031667.3, BRF1, LACTB2, MRPS30-DT, PCDHGB3, DGCR8, USP6NL,
TET1, PRKAR1B, PLK5, KIF5B, KLHL12, STIMATE, ENSG00000230309, CD2BP2, AC106028.2, CALY, MMACHC, ENSG00000249798, LINC01011, PSME3, ENSG00000228043, ABCF2, PFKM, AC137630.3, PCBP3, MAN2A2, ENSG00000236123, TIFA, SNRPA1, UFC1, ENSG00000268870,
SLC16A5, ENSG00000245552, H4C1, ENSG00000251107, COL13A1, ABCA1, RPL13AP11, SCARB1, ENDOG, DCPS, TMCO4, ARHGEF25, MRPL22, HISLA, NUDT8, EHD1, HGH1, ENSG00000232788, SCNN1A, CDC25A, IVNS1ABP, AC021739.5, IL9R, OR2J3, EWSAT1,
SETP11, AC023790.2, ENSG00000247049, LINC01115, ENSG00000237139, RNU4-63P, PEX5, GRIA3, SORL1, AFF2, CDC42EP3, LOC101927377, LOC124900353, YIF1B, ENSG00000227398, UQCC5, GPR63, PITX2, FABP4, FGF11, FURIN, CYP26A1, SSR4, STEAP2, EPHA5-AS1,
PIEZO2, POM121L2, SYT2, XDH, DENND1B, EFCAB11, RNASE6, CCNA2, KIZ, CYCS, ZNF536, RDH5, APLF, YTHDF3, EMILIN1, NACA4P, TRNAU1AP, ENSG00000230739, ENSG00000259405, ENSG00000225507, FLNB, NDFIP1, SCN1A, SYMPK, TRAJ3,
RNU6-602P, DOHH, GLA, ENSG00000225880, TRAV18, AF124730.1, TACC1, FRG1JP, TAX1BP3, MTND6P5, LNC-RHL1, LINC01603, ECE2, AC004870.4, AC027514.1, ZBTB20-AS5, KDM1A, SBDS, FNBP1L, PRDX5, CBX7, MAS1, HUNK, CPLANE1, MELTF,
ITPR2, ZC3H7A, SYNM, TBL3, PISD, ATXN3, TBC1D25, ENSG00000260031, IGHEP1, ENSG00000234678, IQCC, ENSG00000245958, VAV3, PHKG1, ENSG00000279184, GRIK3, MTMR10, TBC1D9B, ENSG00000266969, SPIN2B, APOL3, CHTF18, SSR3, ZBED8L, ECT2,
IVL, GDAP1L1, TSLIG2, MIR149, LINC00845, SUGT1P4-STRA6LP, TLK1, NPPA-AS1, ENSG00000278922, SLAMF8, CEP104, EIF1B, EMP1, ENSG00000231346, LINC00540, AP000866.6, ING2-DT, ZNF385A, AC079305.3, CCDC18, EFNA3, SLC10A3, HSPA1A, TMEM108, ENSG00000251583,
RSPO3, ENSG00000238344, SCRN2, ENSG00000263505, DNAJC11, AC096920.1, LRIG3, AC004832.4, MIR181A2HG, ENSG00000259316, ENSG00000259591, ZNF445, REXO1, CWC25, WDR43, USP36, LINC03143, MYPOP, IRF9, NPIPB8, TDRD12, MIR4650-1, HNF1A-AS1, NUBP2, CDK11B,
BARD1, ENSG00000230710, MSLN, P4HA1, ZNF674-AS1, METTL13, SKA3, AL353622.2, ENSG00000235316, TNIP1, OR5H14, PRAMENP, ENSG00000258777, ENSG00000272438, TMF1, ATP6V0D2, ENSG00000235847, KILH, ENSG00000236018, EEF1G, MICU3, IFIT3, FAM185A, NRP2, BRWD3,
PRCD, TVP23A, SOCS3, FBXL18, SEC61B, LOC124900339, PLAC9, RNU6-925P, LOC105378289, IGFLR1, VEZF1, ZDHHC23, HMGXB4, TLCD1, LOC124900436, ENSG00000279879, ENSG00000255073, PDCD6IPP1, ZAR1L, ROBO4, ABCA4, AC091271.1, ENSG00000265758, NHEJ1, AL353152.1,
LINC02115, RNVU1-2, ZGRF1, LMNB1, FAM47E, PDS5A, NTNG1, NBPF1, PRR11, LOC124902062, ENSG00000249540, ZPBP2, CHI3L2, AC107976.1, HNRNPU, NOC2L, LINC03133, USP42, MT-ND4, HSPB2, BARHL2, LINC02276, VAMP3, ENSG00000260870, ENSG00000259943,
GLB1L, ENSG00000276067, LRP11, H6PD, ENSG00000169084, FMO1, NOP56, MUS81, ZBTB18, TPD52L2, NKX2-2, NSMCE2, DCAF1, RBM14-RBM4, PSMD1, DOCK6, RGSL1, RPS24, DDIT3, C7orf33, KRTAP4-6, SLC9A7, INPP5F, HNRNPC, PTPRR,
AC084082.1, OTOAP1, NEXN-AS1, JMJD7, OR6X1, RASL11A, SNAPIN, INO80E, AL358781.1, ENSG00000229582, MUC5B, LINC03042, SKAP2, THOC1, KLHDC8A, ENSG00000268744, ITGB1BP2, ZNF274, ZNF215, ENSG00000278077, MRNIP-DT, AC008763.1, GATAD2A, EGLN1, PARP9,
ENSG00000241286, FXR2, ZNF566-AS1, SNTB1, MIR6819, ARFGEF3, GPD1L, DCDC2B, STAT5B, MYL12B, RPL10, HEATR3, ST3GAL6, UQCRC1, SESN2, MIR5189, LINC01527, MACIR, MRPL42, RBM38, UBE3A, NVL, DANCR, COPS5, GBA1,
DISP2, LOC122526780, ZDHHC11B, QPRT, GBA1LP, CAGE1, EXOC3, AC015795.1, ATF5, GADD45GIP1, C10orf88, TGS1, ENSG00000226843, RAD54L, SFXN1, TSPAN13, RNF8, LTV1P1, H2AC2P, GKAP1, ENSG00000258077, SIX2, ARHGAP26, ZNF384, SMARCA5,
ADAT1, VENTXP2, CCDC62, SNORD28B, VLDLR-AS1, TRIB1, MAPK8IP3, PLA2G4C, UXS1, ADGRF1, COA4, CCDC80, EGFL8, ENSG00000280417, CHRAC1, ACRV1, LOC101927557, AC010401.1, PGBD2, SLC8A1, COMMD5, PANK1-AS1, AGMAT, AC009309.1, NXPH1,
ATG4A, SEPTIN7-DT, NUAK1, LRRC15, FLJ46284, POU2F2, MARCHF8, RNU7-124P, OSBPL8, SUFU, SLC40A1, TFAP2A, PPP2R5C, RHOBTB3, WRNIP1, LINC01470, ALDH1A1, AC074031.1, SDAD1P1, FADS2, XYLT1, FAM111A-DT, BTG2-DT, AP1S1, HPX,
KLHL36, RNA5SP187, P4HTM, PSMB7, AP001005.3, ENSG00000159239, RSL24D1, ENSG00000231471, LETM1, LAMTOR5, SLC16A9, AGPAT5, SLC9A2, ZNF790-AS1, AC093904.1, RAD9A, PTP4A1, SLX9, ENSG00000260219, SNHG12, NQO1, KRT8, TRIB3, GADD45G, BOLA3,
SNAP47, WASF2, LOC645266, TXLNB, CPTP, NECTIN4, ENSG00000233797, IRX5, PRKAG2-AS2, AC138123.1, DDX23, C2orf92, DUSP1, TYRO3, RORA, CTR9, ARF3, MYC, TBC1D31, LOXL2, FRMD4A, ENSG00000245322, CNTROB, PPP2R2A, RNU6-1072P,
POP4, ENSG00000250474, RNU6-313P, THOC7-AS1, NCAPG, ENSG00000236200, TIMCC, KCNH2, SLC25A14, ENSG00000232608, ZNF44, CUL4A, LOC644269, RNF38, TMEM184C, AC134349.1, SH2B1, VMA12, PNPLA7, PARP8, LENG1, PRO1804, C11orf91, ENSG00000232696, MTMR9LP,
WDR77, ARL8B, AL135923.1, LINC02545, GALNT3, ENSG00000271086, ZFC3H1, ENTREP1, AC113386.1, LINS1, PIGL, TBC1D9, ERCC5, PSMB3, ABHD14B, FBXL6, AHCTF1, NKILA, AP004609.3, FAM120C, VTI1B, FRRS1, POLR3F, MON2, MEGF9,
SH3TC2-DT, ZNRF1, ENSG00000149557, ENSG00000271949, TRAIP, LOC105375050, RAG2, AL117339.4, CREB3L2-AS1, SYT10, SNORD38C, ENSG00000250997, RN7SKP235, LOC124900560, ARSK, NOP35P1, LGALS1, NOP53, GLYATL3, CLDN24, EXOSC4, H2BC17, KCTD12, NBPF11, ATP6V1G1,
DDAH1, NUDT6, LOC124906145, SEC61G-DT, LINC01103, ZFYVE27, H2AC8, IGHVII-43-1, APOOL, OGDH, TMED8, STAG1-DT, LINC00261, IL15, ENSG00000253217, FAAH2, SPAG4, AL731577.1, PSD3, RRAGB, ZDHHC24, ENSG00000280016, TGIF2, AGPAT3, AC108156.1,
ENSG00000224826, CRELD1, AIM2, SLC25A10, ENSG00000220635, AC123912.4, DDX56, RPS6P1, UMAD1, AC123595.2, MTO1, POLD4, H2AC17, ENSG00000255311, CCT2, SPTBN1, DSCAML1, SAT1, NDUFA5, TMEM14B, EGLN2, YBX1, LINC00910, ATP1B1, ENSG00000244301,
FGFR2, RGL2, ENSG00000229334, MTCO1P18, LOC100420254, OSR2, DHRS3, EEF2, RPL31P13, ENSG00000233516, PRMT5, APOBEC3B-AS1, TMIGD3, PARG, RNU6-1039P, ENSG00000251151, TPD52L1, SLC8A3, LOC105372988, NIFK, ENSG00000242154, CDKL1, ZNF714, MAGEB2, DRC2,
AJ239318.1, IL34, DDHD2, CCNB1, LINC02299, ATP2B2, ENSG00000234107, GXYLT1, AC005972.3, RPL28, ENSG00000232912, EPOR, PCBP1-AS1, ENSG00000275645, MT-TS2, AARSD1, FYB1, NFIA, MTR, SLC50A1, ARID1B, WDR4, AC243773.2, LINC02303, CSPP1,
DNAJB1, RPS6KB2, LINC02420, LOC100507053, GLS2, ENSG00000242267, LOC124906712, NR0B1, SNORD12B, SLC2A10, TMEM223, ENSG00000258790, PIAS4, SELPLG, WNT5A, AGGF1, AC022498.1, RALGAPA1, CNOT1, PLCE1, SPEN, ENSG00000238224, DENND6A, SPESP1, NDEL1,
POLG, LOC124904769, DSN1, KNL1, ADGRE3, TGFBR3, ENSG00000214369, SEMA3F, ADAMTS15, FGFR1OP2, CCL5, AL157937.1, ENSG00000259699, DCP2, MEAF6P1, OR5P3, ENSG00000255864, BEST1, ERVFRD-1, IQCN, PDRG1, POLR3D, S100A13, ENSG00000270868, ENSG00000279663,
SNORA10, AL022396.1, MTHFS, CKAP2L, MCTS1, CENPM, AL139287.1, ABL1, MGRN1, PEBP1, IFT74, UNC5C, AC007384.1, ZNF594-DT, LHCGR, LINC02552, KCNN4, ADIPOR2, MDH1B, ENSG00000204685, LINC01093, HPS1, HBA1, STX18, AIFM1,
KLF14, TMCC1-DT, POU4F1, AC011511.3, FDPSP9, TEDC2, RNU6-1195P, OTX1, CES5A, SNORD38D, ENSG00000249947, CCDC150, MYO7B, AC139792.1, RNF152, EIF4EBP2, ENSG00000214265, OR10B1P, PDCD1LG2, MAGOHB, LOC105369165, IPO9-AS1, TTLL5, ENSG00000270316, NOSIP,
S100A10, THAP5, PUSL1, ENSG00000259279, BMX, SMIM30, AC012055.1, GLYATL1-AS1, LINC00410, ZNF10, PCSK6, RN7SL36P, TMBIM6, LINC02280, PPP4R2, PRKCI, ENSG00000257878, LOC124900537, TNFSF8, SLC38A8, ENSG00000251368, MTCH2P2, LOC124900883, ENSG00000242791, ZNF251,
AL133346.1, ZNF234, CELSR3, AC099524.1, RNU6-2, CLTCL1, OTOR, GPR87, ARSD, GRIA1, PPM1J, AC022706.1, RNA5SP289, MRPL57, DNER, AC019080.5, SYT12, PIGS, ZNF184, ENSG00000251079, LOC101928893, VWDE, TP53I13, ENSG00000275944, GSDMC,
SIPA1L2, DDX11L10, DCTN2, RIN2, MIR4681, KCNV1, LOC124900885, MPPED2, BTBD7, ST20-MTHFS, FOXM1, AL445493.3, TMEM38B, KLHL13, ENSG00000224400, ZBED11, SFXN4, CLCN5, ATXN2L, RGP1, ENSG00000279428, TMEM185B, SLC41A2, SLC41A3-AS1, AC004584.1,
MRPL58, CTSB, ENSG00000228350, AQP2, ANPEP, ENSG00000270084, ENSG00000140650, RORB, GORASP1, ENSG00000223787, PPEF1, AC002310.4, LINC01963, NUP54, SRP72, PNLIPRP1, ATF6B, ENSG00000232480, LMX1B-DT, LOC105375971, CLUHP3, HAS3, ZNF551, GLI4, CTNNAL1,
AC105094.2, ZDHHC4, TCTN3, ENSG00000276470, EPCIP-AS1, TIMM23, PRR36, CSE1L-DT, ZNF446, CC2D2B, COPB2-DT, ENSG00000227766, AC093249.2, RNU6ATAC36P, ENSG00000266904, RAPGEF2, ATF7-NPFF, LOC105370954, NDRG3, LINC00472, SNORA17B, RPL22L1, GCA, ZNF185, AC103739.2,
EZR-AS1, ENSG00000235013, FCRLB, ENSG00000264289, RN7SL794P, PAK1IP1, ENSG00000229751, MIR4698, ERGIC1, ENSG00000256646, ZKSCAN4, DCUN1D4, ELMO1, SOCS2-AS1, CDK20, SIRT1, DPYSL2, HMGB1P36, ENSG00000230593, ENSG00000239445, WDR33, VPS41, KLLN, PCMTD2, ANO8,
RNU6-424P, CCSAP, SKP2, LINC02458, POMK, AC093620.1, PPP1R10, CANT1, LMAN2, KCNAB1, ENSG00000225216, DPP3, SSR4P1, MYO5BP2, ZNF461, TRAPPC14, YIPF7, KCNA2, RGS4, STPG3-AS1, MYH9-DT, FBXO15, PANK2, PYROXD1, SNCG,
AXL, RNU1-1, RAB12, ENSG00000229910, ZNF566, ENSG00000242759, SLC22A23, LINC00339, ENSG00000244573, AACS, ENSG00000263627, AL392083.1, ENSG00000225632, NACAP5, ENSG00000197943, COG3, CAP1P2, TMEM120A, RNA5SP456, M1AP, ENSG00000275839, CHRM1, ARAF, SPACA6, ABHD6,
ENSG00000280183, ENSG00000228432, TMEM126B, AF279873.3, RIOX2, QTGAL, TRIM38, WWC1, LOC100419318, ENSG00000213735, ZNF585A, MITF, ZSWIM6, BICDL2, ENSG00000279744, GMCL1, CHRD, ADAMTS12, NDUFAF7, SLC24A4, SCG5, XPO4, ZNF582, ENSG00000270177, RPL32P30,
PCGF3-AS1, ENSG00000260669, IL11RA, RNU6-1281P, ENSG00000280050, MIR345, DELE1, AP001178.3, OR56A7P, ZNF528-AS1, FGF8, ENSG00000164393, ENSG00000279659, ENSG00000256176, LINC00466, ENSG00000228169, ANTKMT, FKTN-AS1, ZNF670, MAPK10-AS1, TBX18-AS1, ENSG00000263934, AC138393.3, ENSG00000257195, SDF2,
ZNF585B, NR1H2, TADA2B, LINC00513, ENSG00000277922, ERBB2, TRAV41, PSMA7, FAM229B, ENSG00000279119, GGPS1, ENSG00000219387, TBL1X, SLC25A5P1, AC100778.3, RBMX2, LOC105372480, PFKL, CHIC2, LINC01563, ZNF260, OPN3, NHERF2, AC009486.1, FOXP2,
RIMS1, AC025030.2, FCMR, SHC3, ENSG00000249846, SUMO2, SLC44A2, REPIN1-AS1, TCEANC2, ARHGAP27, ZMYND11, SP140L, SIX1, AL132857.1, OLFM3, AL136181.1, AC008764.6, API5, NRDC, DYRK3, POC5, CHTF8, SLIT3, MRPS22, ENSG00000246250,
AC113137.1, ENSG00000233440, RPS2P47, ENSG00000255427, CDSN, GABRR2, CALCRL, LOC102723944, POU2F3, AL121820.2, NOTCH4, ZNF480, AGR2, RPS14P6, VAMP1, AC105275.2, TRGV7, MED12L, SENP1, ENSG00000231150, PPP1R35, RASSF8, SLC25A5P5, LOC101927259, ARHGDIB,
PSORS1C1, ENSG00000250222, RNU6-1288P, PSME4, ENSG00000274265, NFE2L1, CFAP70, PAFAH1B2, CACNA2D1, LOC390332, EIF5A2, SPRED1, PCDHGB9P, TMEM184A, COLEC11, SNAPC2, ENSG00000279693, PTPN4, CYB5B, TIMM17A, FAM187A, NPR3, RCAN2, E4F1, CTF1,
DNAAF8, RTN4IP1, ENSG00000269711, LINC01234, LOC651644, OR4C3, RPL32P3, APOBEC3G, GSK3B-DT, POPDC2, ENSG00000283251, PTP4A1P3, ADH5, CD109, FAM228B, ENSG00000280406, CRYGEP, TATDN2, EIF3E, IL17RD, MRPL17, PRH1, STAM-DT, C8orf82, MANBAL,
CRIM1, PCDHAC1, BCL2L1-AS1, PLEKHA4, ZC3H12A, RNU6-1106P, ENSG00000240163, DYNLRB1, AC009542.1, PRDM8, MINCR, CBLIF, BCL2L14, TMEM200A, RNU6-230P, CDK5RAP1, L3HYPDH, LCMT2, ENSG00000279412, PDGFRA, NETO2, VDAC2, ENSG00000267082, AMZ2, ANKRD23,
SERPINA6, ENSG00000132832, ENSG00000236090, EMBP1, SLC47A1, PCDHB8, LINC02722, LINC00861, ANKRA2, RPL23AP82, SNORA4, JOSD1, TSHZ3, AC007938.1, AP1AR, ZFAND2A-DT, ZRANB2-DT, RHOC, CYC1, AC099788.1, PCDHAC2, JARID2, RPL21P116, HSP90AB1, ENSG00000228928,
SHF, RBM34, RDX, MUCL1, SSPN-AS1, ZNF226, ENSG00000249955, PLEKHG2, UQCC3, AL031668.1, FRYL, LOC124902078, DDX55, LINC02572, FANCD2OS, DCTN3, RNU6-117P, RGS12, ENSG00000260103, GFI1B, RPS4Y1, PIKFYVE, AC012157.2, GRIP2, CYTH2,
MIR4458HG, DRC3, ENSG00000280321, AC022916.1, CRY2, ANAPC7, KRT77, AL139412.1, CRLF1, KBTBD4, RNA5SP60, TYK2, RCC2, EIF4E, METTL16, DHX16, LINC00853, ZNF652-AS1, RNF10, MAGEF1, AC092059.1, KEL, CHMP4B, CTPS2, CHKB-DT,
OSBPL10-AS1, PNPO, HSPB8-AS1, PABPC4, CPNE4, HTR7P1, GORAB-AS1, ZFTRAF1, ENSG00000253603, PRKACA, AC015726.2, CCDC116, LINGO4, CARMIL1, ASB2, AL603840.1, OR6C5P, AL359182.1, SACK1G, MARVELD1, HTATSF1, LOC124900347, PIGBOS1, LOC100130357, ENSG00000270976,
ENSG00000257327, STAM2, EML6, ING5, ENSG00000213204, ENSG00000105889, PSMD12, ENSG00000230617, SBNO1, ENSG00000233576, TAT, NUMBL, MEPCE, RNY1P16, NRBP1, RNU7-63P, AC090971.5, ARMH1, DGCR10, TMEM130, CCDC7, AL023581.2, OR14K1, CCDC174, KMT5A,
USP25, SDHAP3, SYT1, WDR17, AC114489.1, AC008781.3, DHFR2, MIR223HG, DDX27, MIR203A, ANKHD1, ENSG00000214743, WAS, DYSF, ATG12, ENSG00000239556, EMC1, C7orf25, CAPN1-AS1, AMMECR1, ENSG00000267590, EGF, MIR591, APELA, ENSG00000224220,
ATP8B4, AC022367.1, ASCC2, RBM27, HTR5A, SFT2D3, TMCO2, CAMKK1, HEG1, LINC03013, UBE2E2-DT, NARS1, MIR4674, SGSM3, AKAP8, LRRC34, B4GALT7, TDH-AS1, HNRNPA2B1, ERBB4, ST13, SULT1A1, GALNT1, RNU4-13P, ENSG00000220660,
DDX51, INSYN2B, ENSG00000200890, ZNF649, ZNF700, ENSG00000227893, AP5S1, CDC6, ENSG00000250603, MT-TY, ELP6, ENSG00000255400, MIR6815, ENSG00000261424, AL138767.3, DAW1, LINC01204, PSKH2, ENSG00000254314, ENSG00000268364, MED14, PLEKHA8, ANKRD1, AFTPH, PAQR5-DT,
RPUSD4, AC100791.1, ZNF284, MAST4, RNU6-1121P, MIR4672, ZNF512B, RABGAP1L-DT, STOX2, RNU6-8, C3orf38, MRPS30, CASKIN2, MIR4742, APEX1, PPP1R2, ENSG00000262587, TMC1, ENSG00000255136, DAAM1, TRBV6-8, ZNF765, FGF9, OR2H2, CPEB4,
FAM151A, NUDT1, CEBPB-AS1, ALDH1L2, PHLDB1, PPM1M, IFT81, ENSG00000260213, SYTL3, DDX59, LINC01359, ENSG00000251148, GTF2H5, RNU7-96P, RPS26, AL162400.1, MIR3181, ST6GALNAC4, ENSG00000242206, ENSG00000258851, DNAJA3, AL583839.1, ENSG00000229324, HOXA6, AC010205.1,
ITGA2-AS1, NUPR1, SIRPB3P, ANGPTL1, LINC02064, RNU6-92P, PEX3, SOCS5, MOGAT2, TLCD5, ZUP1, ENSG00000274934, AC018511.1, SATB1, GCN1, ARL14EPP1, SAP30, MAST3, ENSG00000283321, KIAA0513, ENSG00000264070, NUDT9, SLC43A2, SRRM4, ENSG00000197912,
GUSBP1, KDM6B, SLC35F1, CGRRF1, DVL3, KIAA1217, UQCC2, LOC105373888, ENSG00000231743, CTSS, ENSG00000237978, WDR19, AC130456.4, SF3B4, ZSWIM5, LOC124903422, MAP3K10, RCHY1, AP003064.2, ABHD10, DNPH1, RNA5SP179, DIP2C, DGAT2-DT, MIR3188,
MIR567, RBM42, AP001330.1, TFG, CASTOR1, TBC1D4, BIRC3, AL021878.2, ENSG00000235522, AL356481.2, SH3D19, LITAF, AL359397.1, ENSG00000280217, EEF1A1P23, PHF14, DRD1, TMED1, DUX4L37, SCRIB, AL353771.1, HDDC3, EP400P1, REL-DT, RGS10,
CPEB1-AS1, TOMM40L, SLC6A20, HSD11B1, AC005523.1, RN7SL496P, ODAD3, TRAV13-2, KLHL20, SDK1, EML3, ENSG00000250770, CARD19, ENSG00000272259, PDGFC, AC096711.2, AJ003147.2, ESRP1, LOC101928819, ARHGAP40, ENSG00000237074, SYNPO2L, TMEM243, ZNF443, MICB,
UNC119B, RPL7AP26, PTS, ENSG00000229127, ENSG00000213594, TRRAP, AC112495.1, TRAJ47, NSFL1C, IL11, ENSG00000260493, HIBADH, ENSG00000255872, SRGAP2B, ENSG00000248925, IFFO1, H2AC9P, TSKU, NME3, APBB1, KRABD2, RNU1-39P, PDPR2P, POPDC3, ST6GALNAC1,
TPP2, CDIPTOSP, CCDC85C, UQCRC2, LTV1, RB1CC1, GALNT18, RNA5SP362, TMEM97, IL5, A2M, ECM1, HMGN1P6, DENND4B, LMNA, TMEM51, ENSG00000236643, ATAD1, BYSL, TKTL1, ALKBH1, PANK4, LINC00620, SCUBE1, AL670729.2,
SYNCRIP, KIF6, ZNF365, ITPRIPL2, PSAPL1, ZSWIM7, ENSG00000227245, ACSS3, DEDD, PPT2-EGFL8, PCNP, ENSG00000268266, ENSG00000279362, ENSG00000276958, VEGFC, UHRF1, SNORA16A, ENSG00000279601, AC096992.2, CCDC86P2, RRP1B, TPGS1, JSRP1, AC092667.1, MYO1B,
RNU6-819P, GLI3, ZNF687, POLA2, SRPX2, GPR199P, RNU6-522P, TMEM94, SNX10, MAU2, TRIM32, LINC01485, SLEAR, PKP4, AL162385.2, WNT2B, LOC102723670, AL132712.1, RBBP8P2, ENSG00000230621, TMEM74B, SPATA13-AS1, CCL4L2, CFAP141, ENSG00000259925,
FCHSD1, DET1, AGBL3, PPFIA1, FARS2, ENSG00000250299, RPL19, SNRPD3, TEKT4, GIRGL, RNA5SP304, TEAD1, DBT, AC007998.4, ENSG00000279397, ENSG00000241535, TRAF3IP2-AS1, NR2C1, LOC100420680, MRPS17, WDR45, ENSG00000230515, LOC105374042, ARIH2, RRAD,
MT-TR, NEO1, MYO9B, ABI3, ENSG00000233766, LLGL1, ATP8B3, DACT1, ENSG00000198948, VKORC1L1, ZNF324, RGS18, ENSG00000200084, SLC6A2, SFRP4, MAF1, PARP2, TTL, EMD, ZNF638, OGA, DYNC1LI1, ARSF, DDR2, LDHB,
ENSG00000258130, ANKDD1B, AC016687.2, ADAM29, ENSG00000224032, ENSG00000280530, KLRK1, AC011891.2, GGCX, WBP2, SLC19A2, SNRPA, TEC, GRHL2-DT, ZFP28-DT, RNA5SP275, RNU7-105P, UBXN7-AS1, KIF23-AS1, AL139099.4, ZNF584, ENSG00000230105, RAB3D, NKIRAS2, AC119396.1,
ANKRD34A, LOC107986163, GAB3, ZMYND15, RPL23A, NFATC4, VTN, ICAM2, ENSG00000228481, KIF23, ENSG00000241690, SNORD59A, NACAP8, NADSYN1, TRMT44, ENSG00000100101, SLC7A5P1, ENSG00000226859, GNL1, VASN, AC034223.1, TOGARAM1, ZNF354B, AC021188.1, MYLIP,
UBE2M, DNAAF6, MIR3680-2, CC2D2A, ENSG00000251317, SH3PXD2A, NUBPL, CCR4, FOXA2, ENSG00000272502, UBE2Z, RXFP1, ENSG00000227508, MTND6P24, LINC02272, RFX2, CCN5, ENSG00000239995, XRN1, HACL1, TMEM101, AC009464.1, RNA5SP241, CDS1, SETD9,
EPS8L2, ENSG00000279422, FHOD3, METTL14-DT, VWA8-AS1, ENSG00000260899, USHBP1, ENSG00000233730, MGAT4EP, TAF9, HSCB, PFKFB2, NUP155, LINC02752, ISYNA1, TDRD5, KAZN, EML2, OR14I1, LINC00243, ENSG00000260274, FANCL, RAB9A, CFAP20DC, GZF1,
ENSG00000272556, PRPF6, FOCAD, PTPN22, LINC02841, SIRPB1, ENSG00000283219, SDC1, PTTG1IP, AC106874.1, AKT1S1, NRP1, BTBD16, DUSP7, PRKAR1A, USP9X, CPS1, AC242426.3, ENSG00000234193, RPA2, SPC25, DKFZP434A062, ENSG00000224611, C1orf53, SYCP2L,
PHF6, CPAP, ENSG00000253379, ENSG00000279692, UBAP1L, CYB5R4, MBD4, LINC00473, SLC9B2, LINC00652, KLC4, SDHC, DGKB, TUBA3FP, AC106791.2, HMGN1P13, CEP89, TSG101, CFAP68, AP3D1, TM4SF1, NEMP2-DT, C11orf21, AL359878.1, TAF15,
ENSG00000229539, ENSG00000199927, IFT20, BLTP3B-DT, ENSG00000278982, ADAT2, LRRC37A11P, PM20D1, MIR4638, ZXDC, FSTL5, CEP162, AC060234.3, RPS6P23, AL590666.3, RN7SKP260, BUD13-DT, HSP90AA1, CCDC159, WIPF1, PHACTR4, ENSG00000241462, ENSG00000227038, FKBP4, IGLV1-51,
PLAAT4, KDM5A, SGMS2, PSIP1, SMPD2, ENSG00000236691, LINC01816, MHENCR, MRPS27, MIR3142HG, LINC00365, NEUROG3, SORBS1, SUGP2, FAM240B, AC023389.1, ALKBH3, SLC60A2, CDC20-DT, ENSG00000248884, CLIC6, IQANK1, TBC1D28, ARL6IP5, MIR760,
RPS2P57, TUBE1, OCLN, AL137804.1, PLA2G15, ASPN, SSRP1, LOC613206, PTPN23, RNF144A, AC243965.2, YWHAQP9, ENSG00000253702, LINC01215, ENSG00000254308, LINC01748, SETDB1, CYP2U1, ENSG00000244239, ENSG00000270916, LOC124902815, ENSG00000279288, CCNB1IP1, RPL17P28, CLU,
TUT1, CTPS1, CALCOCO1, S100A5, MTRF1, TRA2B, SNORD114-28, EHD2, ENSG00000232805, MIR6813, DLG4, NTHL1, DUSP23, FHAD1-AS1, DPP7, RPL7, IFT52, AC027644.3, ENSG00000257488, MAHAC, RNU6-335P, RN7SL346P, TRBV6-7, KDM7A-DT, STARD7,
MLC1, SNORD3J, WT1, ZNF41, ZCCHC14, SPAG16, CLK4, EMC6, DAD1, HSPA8P15, GNPDA2, MED30, NOS3, ASTE1, ENSG00000228459, AC069148.1, RPS15AP29, LRRFIP2, ENSG00000230612, EYA1, PGM2L1, ENSG00000272367, TENT5C-DT, ENSG00000268400, ATP8B1-AS1
